lactaldehyde dehydrogenase (NAD+) activity
Dictyostelium discoideum, Gene Ontology annotations

Catalysis of the reaction: (S)-lactaldehyde + NAD+ + H2O = (S)-lactate + NADH + H+.

Identifier: GO:0008911
Parent terms: is a aldehyde dehydrogenase (NAD+) activity
Aspect: molecular function
Evidence codes: IBA biological aspect of ancestor

Genes annotated directly (1):
- DDB_G0270028 (aldehyde dehydrogenase): enables, IBA
